# ZNF493 (zinc finger protein 493)

Organism: Homo sapiens
Source: ChEA3 tissue library, endocrine glands
Content: genes co-expressed with the factor in samples of this tissue

Co-expressed genes (300):
ZNF169, AC073065.3, C4BPB, GABRA2, ZSCAN12, GADL1, SCAND2P, TMEM67, MTO1, RNF125, HSD17B2, TBC1D27P, RPS6KA5, TRPM8, SLC38A9, RP11-124D2.7, UQCRHL, TMEM156, LYRM7, ZNF321P, CTD-2026D20.3, KRT18P59, TOGARAM2, HSPD1P6, ZNF492,
ZNF660, CFAP97D1, SEPTIN7P2, MSANTD1, NUBPL, MYT1L, CTD-2545G14.7, KIAA2012, DAMA-236L13.20, KYNU, ZNF829, ZNF780A, WHAMMP3, GMEB1, RBM28, SCML4, ZNF43, CCDC157, ARMH4, ACTG1P17, ZNF445, CYP3A5, RP11-804M7.1, UTS2B, TMEM154,
CA5A, PLEKHM1P1, ZNF519, TACR2, ELOCP33, TBPL2, GPALPP1, ZNF584, DISP2, CD180, DADB-127H9.10, ATP7A, CACNA1F, CHRM2, SRD5A1, ZNF713, ZNF562, BCL2L15, KCNC2, ZNF90P1, ADGRG4, RP11-560G2.2, MYB, RP11-280O24.3, DCC,
ZDHHC24, CYP4F22, CTD-2301A4.1, PLXDC1, ZNF440, RP11-254B13.4, RP11-606M12.1, ICA1L, NUCLEOLINP1, SCHIP1, CHEK2, KLRG1, GABRA3, TNIP3, DNASE1L3, NPAS3, GGTA1P, VMAC, HMGB1P39, ZBTB25, ZNF774, ALDH8A1, RP11-503N18.5, CHL1, GFRAL,
RP11-522B15.6, DUXAP7, MTREX, RP11-745A24.2, ZNF37BP, SMC5, RP11-69M1.3, ZNF891, TFIP11, CTC-512J14.7, MROH7, C4BPA, SLC4A8, RPSAP15, CA14, RP11-382D8.5, RDH16, CTD-2062F14.2, DECR2, CACNA1G, ABCC9, SRRD, ANKUB1, TRIM52, STAC2,
HNRNPA1P40, CDKL1, RPLP0P2, CRYBB2P1, CXorf38, CSNK2B, MBD5, SPRYD7, DHODH, RP11-10O17.1, CCDC144A, CACNB4, POLN, PDP2, FAM161A, IGHVII-20-3, RP11-465B22.3, IDO2, GPR12, DLEU1, DPY19L2P2, NR5A2, TVP23C, HINFP, FAM221A,
MTCO1P14, GCC1, C3orf62, ZNF90, RRN3P1, ZNF788P, ANKRD62, MOV10L1, BCAS4, CTD-2184D3.1, ZNF573, ZNF551, MTND4P35, TLR6, RP11-386I23.1, RP11-15G8.1, INPP5B, B9D1, CTD-3035D6.1, TNFRSF17, PUS10, TEDDM1, ARMC10, ZDHHC12, MTCO2P12,
C2orf81, EFCAB12, FTLP3, DENND3, DHRS7B, WDR89, FZD3, GADD45G, ASB18, GMPR, GRIA3, EDRF1, WDR62, RP11-209A2.1, PPP1R14A, RP1-283E3.4, ZNF7, AC006499.1, ZNF273, NSUN6, NWD1, LYSET, RP11-146D12.6, RP11-327I22.3, NOS1,
SYT17, ZNF483, SYT9, ZNF396, GOLGA6L22, FTO, ZC3H6, DOCK7, LSM8, NMNAT1, PAG1, OR1L4, SLC35E3, RIC3, MTX1, CTSW, RP11-24B13.2, BEND2, MIS12, B3GNT4, AP003068.18, TFR2, MRE11, PCNPP4, F2RL3,
RP1-134O19.3, GPRASP3, PHF20, RP11-270M14.1, OAS1, SPRYD4, SEC14L3, PIAS2, GNRHR2, RP11-438N5.4, TUBBP1, FABP5P5, FAM174C, HSPE1P28, USP38, RNASEH2C, SBSPON, TMEM182, SYTL4, OSBPL6, SYT5, PHKG2, USP6, SLC13A5, P4HA3,
CCDC122, SAMD15, CTC-260E6.7, SLC23A3, ENTREP3, AC007679.4, SLC43A2, SMYD4, HNRNPA1P54, RP11-404O13.4, TIAM2, RP11-486A14.1, COX6B1P6, METTL2B, MTCO3P12, IL1RAP, PIGL, WASH2P, METTL8, MTPAP, FAM204A, RP11-491H9.4, WDR73, RP11-972L6.2, OR6V1,
RP11-1109M24.7, RP11-108M11.3, ZNF425, CTD-2272D18.2, UBN2, NAALADL2, RP11-345I18.1, PCBD2, RP11-179D22.1, OR5C1, AC074375.1, MICOS13, ROCK1P1, AC006499.4, MRPS9, CYP20A1, GCM1, RP5-928E24.4, ACVR2B, HDAC4, PLCE1, AC128677.3, OPRK1, RP11-456J20.2, RP11-352E6.2
